# cerebellar granule cell precursor tangential migration

Organism: Danio rerio
Source: ZFIN single-gene phenotypes, by affected structure or process
Aspect: biological process

The early migration of granule cell precursors in which cells move orthogonal to the direction of radial migration and ultimately cover the superficial zone of the cerebellar primordium.

Genes whose perturbation gives this phenotype (1):
- atoh1c (atonal bHLH transcription factor 1c): (decreased process quality) atoh1c<fh367/fh367>; fh430Tg; s1999tTg ZDB-PUB-180321-2

Identifier: GO:0021935
Parent terms: is a hindbrain tangential cell migration
